familial febrile seizures 4
Homo sapiens, Rat Genome Database disease ontology annotations

A familial febrile seizures that has material basis in heterozygous mutation the ADGRV1 gene on chromosome 5q14.3.

Identifier: DOID:0111305
Synonyms: familial febrile convulsions 4; FEB4
Parent terms: is a familial febrile seizures
Evidence codes: EXP inferred from experiment; IAGP association of genotype and phenotype

Genes annotated directly (1):
- ADGRV1 (adhesion G protein-coupled receptor V1): EXP from CTD; IAGP from ClinVar; IAGP from OMIM; 10 more
